Organism: Macaca mulatta
Source: Gene Ontology annotations
Aspect: molecular function
Evidence codes: IEA electronic annotation; ISS sequence or structural similarity

Genes annotated directly (2):
- HSD3B1: enables, IEA; ISS
- HSD3B2: enables, IEA

GO term: 3-beta-hydroxy-Delta5-steroid dehydrogenase (NAD+) activity
Catalysis of the reaction: a 3-beta-hydroxy-Delta(5)-steroid + NAD+ = a 3-oxo-Delta(5)-steroid + NADH + H+. Also acts on on 3-beta-hydroxypregn-5-en-20-one to form progesterone.
Identifier: GO:0003854
Synonyms: 3-beta-hydroxy-D5-steroid dehydrogenase activity
Parent terms: is a steroid dehydrogenase activity, acting on the CH-OH group of donors, NAD or NADP as acceptor
